complement component 4A deficiency
Xenopus tropicalis, Alliance of Genome Resources disease annotations

A complement deficiency that is characterized by recurrent bacterial infections, caused by C4A deficiency.

Identifier: DOID:0060297
Synonyms: C4AD; C4A Deficiency
Parent terms: is a complement deficiency
Evidence codes: IEA electronic annotation

Associated genes (1):
- c4a (complement C4A (Rodgers blood group)): implicated via orthology, IEA based on C4A (Hsa)
